Organism: Candidozyma auris
Source: Gene Ontology annotations
Aspect: molecular function
Evidence codes: IEA electronic annotation

Genes annotated directly (3):
- B9J08_003093: enables, IEA
- B9J08_003147: enables, IEA
- B9J08_001237: enables, IEA

GO term: clathrin-cargo adaptor activity
Bringing together a cargo protein with clathrin, responsible for the formation of endocytic vesicles.
Identifier: GO:0035615
Synonyms: clathrin adaptor activity; clathrin-associated adaptor activity
Parent terms: is a cargo adaptor activity
